GM1 gangliosidosis type 2
Xenopus tropicalis, Alliance of Genome Resources disease annotations

A GM1 gangliosidosis that is characterized by slowly progressive generalized neurodegeneration and mild skeletal changes, with onset between 7 months and 3 years of age.

Identifier: DOID:0080501
Synonyms: generalized GM1 gangliosidosis, juvenile type; generalized GM1 gangliosidosis, late-infantile type; generalized GM1 gangliosidosis, type 2; generalized GM1 gangliosidosis, type II; GM1G2; GM1-gangliosidosis, type II
Parent terms: is a GM1 gangliosidosis
Evidence codes: IEA electronic annotation

Associated genes (1):
- glb1 (galactosidase beta 1): implicated via orthology, IEA based on GLB1 (Hsa)
